microRNA set: GO0009615 response to virus
Species: Homo sapiens
Database: miEAA, miRWalk GO mature

microRNAs (142):
- hsa-let-7a-5p
- hsa-let-7b
- hsa-let-7b-5p
- hsa-let-7c
- hsa-let-7c-5p
- hsa-let-7d-5p
- hsa-let-7e
- hsa-let-7e-5p
- hsa-let-7f-5p
- hsa-let-7g
- hsa-let-7g-5p
- hsa-miR-1-3p
- hsa-miR-100-5p
- hsa-miR-101-3p
- hsa-miR-103a-3p
- hsa-miR-106b-3p
- hsa-miR-106b-5p
- hsa-miR-107
- hsa-miR-10a-5p
- hsa-miR-1226-3p
- hsa-miR-1229-3p
- hsa-miR-124-3p
- hsa-miR-125a-5p
- hsa-miR-125b-5p
- hsa-miR-126-3p
- hsa-miR-126-5p
- hsa-miR-1260a
- hsa-miR-1260b
- hsa-miR-129-5p
- hsa-miR-1296-5p
- hsa-miR-1301-3p
- hsa-miR-1303
- hsa-miR-130a-3p
- hsa-miR-130b-3p
- hsa-miR-130b-5p
- hsa-miR-132-3p
- hsa-miR-137-3p
- hsa-miR-145-5p
- hsa-miR-146a-5p
- hsa-miR-148b-3p
- hsa-miR-149-5p
- hsa-miR-150-5p
- hsa-miR-151a-3p
- hsa-miR-151a-5p
- hsa-miR-155-3p
- hsa-miR-155-5p
- hsa-miR-15a-5p
- hsa-miR-15b-5p
- hsa-miR-16-5p
- hsa-miR-17-5p
- hsa-miR-181a-5p
- hsa-miR-181b-5p
- hsa-miR-181d-5p
- hsa-miR-185-5p
- hsa-miR-186-5p
- hsa-miR-18a-3p
- hsa-miR-191-5p
- hsa-miR-1914-5p
- hsa-miR-192-5p
- hsa-miR-193b-3p
- hsa-miR-195-5p
- hsa-miR-196a-5p
- hsa-miR-197-3p
- hsa-miR-199a-5p
- hsa-miR-19a-3p
- hsa-miR-200c-3p
- hsa-miR-203a-3p
- hsa-miR-204-5p
- hsa-miR-21-5p
- hsa-miR-215-5p
- hsa-miR-218-5p
- hsa-miR-22-3p
- hsa-miR-221-3p
- hsa-miR-222-3p
- hsa-miR-223-3p
- hsa-miR-224-5p
- hsa-miR-23a-3p
- hsa-miR-23b-3p
- hsa-miR-24-3p
- hsa-miR-25-3p
- hsa-miR-26a-5p
- hsa-miR-26b-5p
- hsa-miR-27b-3p
- hsa-miR-296-3p
- hsa-miR-29a-3p
- hsa-miR-29b-3p
- hsa-miR-29c-3p
- hsa-miR-30a-3p
- hsa-miR-30a-5p
- hsa-miR-30c-5p
- hsa-miR-30d-5p
- hsa-mir-31
- hsa-miR-31-5p
- hsa-miR-3177-3p
- hsa-miR-3200-3p
- hsa-miR-320a-3p
- hsa-miR-320b
- hsa-miR-320c
- hsa-miR-324-3p
- hsa-miR-324-5p
- hsa-miR-331-3p
- hsa-miR-335-5p
- hsa-miR-340-5p
- hsa-miR-342-5p
- hsa-miR-34a-5p
- hsa-miR-34b-3p
- hsa-miR-34b-5p
- hsa-miR-34c-5p
- hsa-miR-370-3p
- hsa-miR-374b-5p
- hsa-miR-375-3p
- hsa-miR-378a-3p
- hsa-miR-409-3p
- hsa-miR-421
- hsa-miR-423-3p
- hsa-miR-423-5p
- hsa-miR-424-5p
- hsa-miR-425-5p
- hsa-miR-449a
- hsa-miR-449b-5p
- hsa-miR-455-3p
- hsa-miR-484
- hsa-miR-501-5p
- hsa-miR-505-5p
- hsa-miR-598-3p
- hsa-miR-615-3p
- hsa-miR-629-3p
- hsa-miR-652-3p
- hsa-miR-671-5p
- hsa-miR-7-5p
- hsa-miR-744-5p
- hsa-miR-760
- hsa-miR-769-3p
- hsa-miR-877-3p
- hsa-miR-877-5p
- hsa-miR-9-5p
- hsa-miR-92a-3p
- hsa-miR-92b-3p
- hsa-miR-93-3p
- hsa-miR-935
- hsa-miR-98-5p
- hsa-miR-99a-5p
